# coloboma, ocular, autosomal recessive

Organism: Homo sapiens
Source: GenCC gene-disease validity submissions

Genes (1):
- SALL2 (spalt like transcription factor 2): limited (unknown, Labcorp Genetics (formerly Invitae)) PMID:24412933

Identifier: MONDO:0009002
